Organism: Homo sapiens
Source: Harmonizome dataset GeneSigDB Published Gene Signatures
Set type: PubMedID
Association: gene-PubMedID associations by PubMedID of publication reporting gene signature
Measurement: association by data aggregation

Genes (783):
A3GALT2 AAMP ABCB1 ABCC3 ABHD17A ABI3 ABR ABRA ABTB2 ACAA2 ACER2 ACKR3 ACLY ACO1 ACOT1 ACOT2 ACOX3 ACP6 ACSS2 ACTA1 ACTB ACTG2 ACTR1B ADA ADAM15
ADAP1 ADCY4 ADCY6 ADGRE5 ADK ADRB1 AEBP1 AGAP1 AGFG1 AGPAT4 AHDC1 AHNAK2 AKAP12 AKAP13 AKAP8L AKR1B10 ALDH18A1 ALDH3A1 ALG3 ALOX5AP ALOXE3 ANGPTL4 ANKMY2 ANKRD1 ANKRD23
ANP32E ANXA1 ANXA3 ANXA4 ANXA7 AP1M1 AP1S1 AP2S1 APP AQP1 ARCN1 ARF3 ARF4 ARFGEF2 ARL11 ARL4A ARL6IP4 ARPC1B ARPC2 ARPC3 ASB8 ASGR2 ASNS ATF3 ATL3
ATXN10 AUP1 AVPI1 B4GALT1 B4GALT5 BAIAP2 BCAR1 BCLAF1 BDH1 BFAR BMPR1A BTG2 BUD31 C1QB C1QC C1QTNF7 C2CD2 CACNB2 CADM3 CALM1 CALM2 CALM3 CAP1 CAPG CARD9
CARMIL1 CAST CBFA2T3 CCDC93 CCL2 CCL20 CCL7 CCN2 CCN3 CCT2 CD14 CD163 CD248 CD320 CD44 CD47 CD9 CDC123 CDC37L1 CDC42EP4 CDH2 CDKN1A CDO1 CEBPB CEP68
CEP85 CERS2 CES1 CFB CFD CFL1 CHAMP1 CHI3L1 CHMP1B CIB1 CIRBP CKB CLCN3 CLDND1 CLIC1 CLN8 CMIP CNIH4 CNP CNTF COASY COL5A1 COL8A1 COLEC11 COPS5
CORO1C CORO2B COTL1 CPD CPNE6 CPNE8 CPT1A CREB3 CRIM1 CRLF1 CSDC2 CSNK1D CSNK1G3 CSNK2A1 CSPG4 CSRP2 CTPS2 CTSC CTSL CTTN CTTNBP2NL CUX1 CXCL11 CXCL16 CYP26B1
CYP2E1 CYP39A1 CYP4V2 CYRIA DAB2IP DAPK1 DAPK3 DDB1 DDIT4 DDR1 DDR2 DDX18 DDX24 DERL1 DFFA DICER1 DLGAP1 DLGAP4 DNAJB12 DNAJB5 DNAJC11 DNAJC12 DNAJC3 DPAGT1 DRAM2
DRAP1 DRC8 DRG1 DSN1 DSTN DUSP11 DUSP3 DYNLT1 DYNLT2B DYRK3 DYSF EBNA1BP2 ECE1 ECM1 EDNRA EDNRB EEF1A1 EEF2K EEIG2 EFHD2 EIF1AX EIF3C EIF3L EIF4EBP1 EMB
EMP1 EMP3 ENAH ENO2 ENPP3 ENSA ENTPD5 EPM2AIP1 EPS15 ERCC3 ERF ETF1 EXO5 EYA2 F13A1 FAABTP FABP3 FAM107A FAM117B FAM76A FAS FBLN2 FBN1 FBXL22 FBXL6
FBXO33 FBXO9 FCGR2A FDX1 FEM1C FERMT2 FGF1 FGFR3 FHL1 FITM2 FKBP11 FKBP1A FKBP5 FLNA FLNB FLOT1 FLOT2 FOLR1 FOSL1 FOXO1 FOXP1 FRMD5 FSTL3 FUCA1 FUCA2
FXYD5 FZD1 FZD8 G0S2 G6PD GADD45G GAPVD1 GARS1 GCLM GDA GFPT2 GIPC1 GJA5 GLG1 GNA11 GNB1 GNB2 GOSR1 GPAM GPAT4 GPD1 GPIHBP1 GPNMB GPX7 GRINA
GRK5 GRM6 GSE1 GSK3B GSTM1 GSTM4 H2AJ HACD2 HACL2 HAMP HAND2 HCFC2 HDAC4 HDAC5 HECTD1 HERPUD1 HES5 HMGCS2 HMOX1 HPCAL1 HS3ST1 HSD11B1 HSPA1A HSPB1 HSPB7
HYAL2 HYAL3 ICAM2 ID1 ID3 IDH1 IDI1 IER5L IFITM1 IFITM2 IFNAR1 IFT52 IFT57 IGFBP4 IGFBP6 IL17RA IL33 IL6R IMPDH2 INHA INSR IP6K2 IRX1 IRX4 ITGA1
ITGB1 ITGB4 JAK2 KALRN KAT6A KCNJ5 KCNK3 KEAP1 KIF13A KIF1B KLF10 KLF11 KLF2 KLF4 KPNB1 LAMA5 LAMB3 LAMC1 LAMC2 LARP6 LBP LCN2 LDLR LEPROTL1 LGALS3
LIG1 LINGO1 LIPE LITAF LLGL2 LMNA LOXL2 LPAR1 LRP1 LRRC59 LTA4H LYVE1 LYZ MACROH2A2 MAFF MAFK MAGED1 MAGED2 MAGEE1 MAGI2 MALL MAN1A1 MAOA MAP1A MAP1B
MAP3K6 MAPKAPK5 MAPRE1 MARCHF8 MARS1 MAX MCF2L MEF2D MEN1 MFAP5 MFNG MGA MGAT2 MGLL MGST1 MGST2 MIEF2 MLEC MLLT10 MLLT11 MLX MMP11 MOB1B MOCS1 MOGS
MPI MPZ MRPL49 MRS2 MS4A6A MSN MSRA MSRB1 MSX2 MTCH2 MTMR11 MTPN MUSTN1 MYBPC2 MYH7 MYL1 MYL7 MYOT N4BP1 NAA50 NAB2 NABP1 NADK NANS NAP1L5
NCS1 NDFIP2 NDRG1 NDUFS4 NECTIN2 NEDD4 NEO1 NHERF2 NHLRC2 NHP2 NIFK NINJ1 NISCH NKAP NME4 NMT1 NOCT NPLOC4 NPPB NQO1 NR1H2 NR1H3 NR2F6 NR4A3 NUAK2
NUBP2 NUCB1 NUCB2 NUDT4 NUMBL NUPR1 NUS1 OGFRL1 ORAI3 ORM1 OSBPL3 OSTC OTUD7B OXSM PALM2AKAP2 PALMD PANK1 PANK2 PAOX PARM1 PBX3 PCNX1 PCYT1A PDCD6IP PDE2A
PDE4B PDIA4 PDIA5 PDK4 PDLIM1 PDLIM3 PDLIM5 PDLIM7 PDPK1 PDPN PDZD11 PEX11A PEX11G PEX2 PF4 PFKP PGAP2 PGM1 PI4K2A PI4KB PIR PKDCC PLA1A PLA2G2A PLA2G4A
PLAT PLB1 PLEKHB2 PLEKHM1 PLIN2 PLP2 PLPP1 PLSCR1 PMP22 PODXL POFUT2 POLR3H POR PPIB PPP1R12C PPP1R3C PPP2CA PPTC7 PQBP1 PRDM4 PREPL PRKAR2A PRMT3 PSMB3 PSMD14
PSMD8 PSMF1 PSTPIP1 PTGDS PTPA PTPRF PTTG1IP PYCR3 QSOX1 RAB1B RAB27A RAB30 RAB3D RABGGTA RAC1 RAMP2 RASAL2 RASSF6 RBM3 RBMX RBP7 RBSN RCAN1 REG3A REG3G
RETSAT RGS2 RGS3 RHOBTB1 RHOQ RIN1 RMND5B RNASE4 RNF144A RNH1 RNPS1 RPL3 RPLP0 RPS6KA3 RTN4RL1 S100A10 S100A4 S100A6 SAMD4B SAMD8 SAP30L SARAF SCAP SCARA5 SCARB2
SCN1B SCN5A SCT SDC2 SDR39U1 SEC16B SEC22B SEC31A SEC61B SEMA5A SERINC2 SERP1 SERPINA3 SERPINB6 SERPINE1 SERPING1 SETD4 SGK1 SGMS1 SH3BP5L SHISA5 SHMT1 SIAH2 SIK1 SLC12A4
SLC17A5 SLC1A1 SLC25A22 SLC30A3 SLC30A7 SLC35B2 SLC38A1 SLC39A1 SLC39A14 SLC39A7 SLC3A1 SLC3A2 SLC66A3 SLC67A1 SLC6A6 SLC7A1 SLC7A5 SLC9A3 SLPI SLX1B SMAD6 SMAD7 SMTNL2 SMYD4 SNORA13
SNORA62 SNORA67 SNRNP25 SNX7 SOAT1 SORT1 SOSTDC1 SOX18 SPEG SPG21 SPG7 SPNS2 SPPL3 SPTLC1 SRGN SRPRA SS18 SSH3 SSR1 SSR4 STAT3 STOM STX11 STX12 SULF2
SULT1A1 SUMF1 SYDE1 SYNRG TAGLN TAGLN2 TARS2 TAX1BP3 TBKBP1 TCTN2 TEAD3 TEF TERF2IP TES TF TFDP2 TGFB2 TGIF1 TGM2 THBD THOC6 TIMCC TIMM22 TIMP1 TINAGL1
TM9SF3 TMBIM1 TMCO6 TMED1 TMED10 TMEM100 TMEM108 TMEM116 TMEM135 TMEM164 TMEM167B TMEM205 TMEM43 TMEM9B TNFRSF12A TNFRSF1A TOM1 TOM1L2 TPM2 TPM3 TPPP3 TREX1 TRH TRIM47 TRMT61A
TSN TSPAN4 TSPAN6 TSPAN7 TSPAN8 TTC8 TTC9C TTYH1 TUBB2A TUBB2B TUBB6 TUSC3 TYW2 UAP1 UBAC2 UBE2A UBE2G2 UBE2J2 UBN1 UBN2 UFC1 UNG USP11 VAMP5 VAMP8
VANGL1 VAPA VAPB VARS1 VASP VAT1 VCAN VEGFC VIM VPS33B VWF WASHC3 WDR41 WDR45B WDR6 WNT2 XDH XIRP1 YDJC YIPF3 YIPF7 YKT6 YWHAB ZBTB22 ZCCHC9
ZDHHC5 ZDHHC9 ZFYVE27 ZNF655 ZNF688 ZNF705A ZNHIT3 ZYX

Gene list: 20559987-TableS1
Study: PMID:20559987
Link: http://genesigdb.org/genesigdb/signaturedetail.jsp?signatureId=20559987-TableS1
